Organism: Homo sapiens
Source: Harmonizome dataset GAD Gene-Disease Associations
Set type: disease
Association: gene-disease associations curated from genetic association studies
Measurement: genetic association by data aggregation from genome-wide association and other genetic association studies

Genes (11):
- IL10 (interleukin 10)
- SERPINE1 (serpin family E member 1)
- NOD2 (nucleotide binding oligomerization domain containing 2)
- FCER1A (Fc epsilon receptor Ia)
- ACE (angiotensin I converting enzyme)
- HLA-DPB1 (major histocompatibility complex, class II, DP beta 1)
- TP53 (tumor protein p53)
- TGFB1 (transforming growth factor beta 1)
- PDCD1 (programmed cell death 1)
- MS4A2 (membrane spanning 4-domains A2)
- MDM2 (MDM2 proto-oncogene)

Gene set: wegener granulomatosis
An autoimmune disease that is a vasculitis that is located_in lung, located_in kidney, located_in skin resulting from an autoimmune attack by antineutrophil cytoplasmic antibodies against small and medium-size blood vessels. (Human Disease Ontology, DOID_12132)
